post-transcriptional tethering of RNA polymerase II gene DNA at nuclear periphery
Gallus gallus, Gene Ontology annotations

The chromosome organization process in which the DNA sequence containing a gene transcribed by RNA polymerase II is maintained in a specific location at the nuclear periphery even after transcription has been repressed.

Identifier: GO:0000973
Synonyms: posttranscriptional tethering of RNA polymerase II gene DNA at nuclear periphery
Parent terms: is a transcription-dependent tethering of RNA polymerase II gene DNA at nuclear periphery
Aspect: biological process
Evidence codes: IBA biological aspect of ancestor

Genes annotated directly: involved in, IBA (4):
NUP160, NUP98, NUP107, PCID2
